climbing fiber
Homo sapiens, Harmonizome dataset COMPARTMENTS Curated Protein Localization Evidence Scores

The axon of inferior olive neuron that projects to the cerebellar cortex, largely via the inferior cerebellar peduncle. They range in diameter from 1-3 um and are myelinated until they enter the granule cell layer. They give off collaterals to the deep cerebellar nuclei. They synapse extensively with the dendrites of Purkinje cells in the molecular layer, where each fiber branches repeatedly to climb along the Purkinje cell dendritic tree. Each Purkinje cell is innervated by only a single climbing fiber. (Gene Ontology, GO_0044301)

Set type: cellular component
Association: protein-cellular component associations by integrating evidence from manual literature curation
Measurement: association by literature curation

Genes (1):
- DAB2IP (DAB2 interacting protein)
